Organism: Homo sapiens
Source: Enrichr library Rummagene signatures
Set type: gene sets mined from supplementary tables of open-access papers
Resource: https://rummagene.com/

Labelled up (20):
- ADCYAP1 (adenylate cyclase activating polypeptide 1)
- ANKRD34C (ankyrin repeat domain 34C)
- ANO5 (anoctamin 5)
- BMP5 (bone morphogenetic protein 5)
- CDKN2A (cyclin dependent kinase inhibitor 2A)
- CDKN2B (cyclin dependent kinase inhibitor 2B)
- DNM3 (dynamin 3)
- EDA2R (ectodysplasin A2 receptor)
- IGFBP3 (insulin like growth factor binding protein 3)
- LSAMP (limbic system associated membrane protein)
- MARS2 (methionyl-tRNA synthetase 2, mitochondrial)
- NPTX2 (neuronal pentraxin 2)
- ONECUT2 (one cut homeobox 2)
- PON3 (paraoxonase 3)
- RORB (RAR related orphan receptor B)
- SCN2A (sodium voltage-gated channel alpha subunit 2)
- SIX2 (SIX homeobox 2)
- SIX3 (SIX homeobox 3)
- SYT9 (synaptotagmin 9)
- WSCD1 (WSC domain sialate O sulfotransferase 1)

Gene set: PMC7471622-mmc5.xlsx-up With Age NB adult-Unnamed 1
Study: PMC7471622
